microRNA set: ganglioside biosynthetic process (GO:0001574)
Species: Homo sapiens
Database: miEAA, GO Annotations indirect mature

microRNAs (92):
hsa-miR-122-5p, hsa-miR-1224-3p, hsa-miR-129-5p, hsa-miR-135a-5p, hsa-miR-143-5p, hsa-miR-148b-3p, hsa-miR-181c-5p, hsa-miR-1827, hsa-miR-186-5p, hsa-miR-2276-5p, hsa-miR-2355-5p, hsa-miR-26a-5p, hsa-miR-26b-5p, hsa-miR-298, hsa-miR-30a-5p, hsa-miR-30b-5p, hsa-miR-30c-5p, hsa-miR-30d-5p, hsa-miR-30e-5p, hsa-miR-3121-3p, hsa-miR-3123, hsa-miR-3140-3p, hsa-miR-3147, hsa-miR-3176, hsa-miR-335-5p,
hsa-miR-3612, hsa-miR-3660, hsa-miR-3672, hsa-miR-3679-3p, hsa-miR-3680-3p, hsa-miR-3688-3p, hsa-miR-374a-5p, hsa-miR-377-3p, hsa-miR-3922-3p, hsa-miR-3925-5p, hsa-miR-3944-5p, hsa-miR-4257, hsa-miR-4273, hsa-miR-4286, hsa-miR-4293, hsa-miR-4425, hsa-miR-4468, hsa-miR-4469, hsa-miR-4487, hsa-miR-450b-5p, hsa-miR-4524a-3p, hsa-miR-4526, hsa-miR-4645-3p, hsa-miR-4659a-5p, hsa-miR-4659b-5p,
hsa-miR-4668-3p, hsa-miR-4677-5p, hsa-miR-4709-3p, hsa-miR-4732-5p, hsa-miR-4776-3p, hsa-miR-4778-3p, hsa-miR-4789-5p, hsa-miR-487a-5p, hsa-miR-487b-5p, hsa-miR-491-3p, hsa-miR-5009-3p, hsa-miR-500a-5p, hsa-miR-501-5p, hsa-miR-507, hsa-miR-5093, hsa-miR-520d-5p, hsa-miR-520g-3p, hsa-miR-520h, hsa-miR-524-5p, hsa-miR-548c-3p, hsa-miR-557, hsa-miR-5584-5p, hsa-miR-5590-5p, hsa-miR-5701, hsa-miR-642a-5p,
hsa-miR-6499-3p, hsa-miR-650, hsa-miR-664a-3p, hsa-miR-6739-3p, hsa-miR-6806-5p, hsa-miR-6808-5p, hsa-miR-6832-5p, hsa-miR-6847-5p, hsa-miR-6849-3p, hsa-miR-6864-3p, hsa-miR-6873-5p, hsa-miR-6892-3p, hsa-miR-6893-5p, hsa-miR-7-5p, hsa-miR-7156-5p, hsa-miR-8485, hsa-miR-940
